Organism: Drosophila melanogaster
Source: FlyBase phenotype annotations (phenotypic class, or the anatomical structure affected)

Genes whose perturbation gives this phenotype (26):
- lncRNA:let7C (let-7 Complex): lncRNA:let7C<KO2> PMID:22814608; lncRNA:let7C<KO1> PMID:22814608; lncRNA:let7C<KO1> (somatic clone) PMID:22814608; 1 more
- shot (short stop): shot<3> PMID:10197526; shot<1> PMID:10197526
- sn (singed): sn<28> PMID:40553926; sn<X2> PMID:40553926
- Dscam1 (Down syndrome cell adhesion molecule 1): Dscam1<576-isoform.x.y.8> PMID:19794492; Dscam1<unspecified> PMID:19211897; Dscam1<576-isoform.x.y.25> PMID:19794492; 1 more
- CG8176 (uncharacterized protein): Sgip1<KO-WS> (adult stage) PMID:39332416
- Dcr-1 (Dicer-1): Dcr-1<Q1147X> (somatic clone) PMID:24474768
- dnc (dunce): Pde4<dnc-1> PMID:9454849
- ey (eyeless): ey<D1Da> PMID:10821764; ey<JD> PMID:10821764
- Rok (Rho kinase): Rok<2> (somatic clone) PMID:11672527
- pav (pavarotti): pav<B200> (somatic clone) PMID:15738386
- Rho1 (Rho1): Rho1<72O> (somatic clone) PMID:10719887; Rho1<72R> (somatic clone) PMID:10719887; Rho1<72O> (somatic clone) PMID:11672527
- RhoGAP71E (Rho GTPase activating protein at 71E): RhoGAP71E<unspecified> (somatic clone) PMID:11672527
- DAAM (Dishevelled Associated Activator of Morphogenesis): DAAM<Ex68> (somatic clone) PMID:26180192
- Strip (Striatin interacting protein): Strip<dogi> (adult stage, somatic clone) PMID:26644129
- pasha (partner of drosha): pasha<KO> PMID:24474768
- chinmo (Chronologically inappropriate morphogenesis): chinmo<1> (somatic clone) PMID:22814608
- sd (scalloped): sd<SG29.1> PMID:29080790; sd<ETX81> PMID:29080790
- Rx (Retinal Homeobox): Rx<10155> (P-stage, somatic clone) PMID:27455861
- AGO1 (Argonaute-1): AGO1<Q127X> (somatic clone) PMID:24474768
- Uba1 (Ubiquitin activating enzyme 1): Uba1<s3484> (somatic clone) PMID:12818174
- mbt: mbt<P1> PMID:9811608
- drosha (drosha): drosha<21K11> (somatic clone) PMID:24474768
- aPKC (atypical protein kinase C): aPKC<k06403> (somatic clone) PMID:14657233
- eas (easily shocked): eas<alaE13> (somatic clone) PMID:15766757
- Fmr1 (Fragile X messenger ribonucleoprotein 1): Fmr1<3> (somatic clone) PMID:15498496; Fmr1<Δ50M> (adult stage) PMID:24423648; Fmr1<Δ50M> (somatic clone) PMID:15498496
- tum (tumbleweed): tum<347> (somatic clone) PMID:15738386

Further genes annotated to more specific terms (127):
- drpr (draper)
- qvr (quiver)
- dac (dachshund)
- enok
- mats (mob as tumor suppressor)
- Nedd8 (Nedd8 ubiquitin like modifier)
- Pen (Pendulin)
- X11L (X11L)
- ebo
- sqh (spaghetti squash)
- Mgat1 (Mannosyl (alpha-1,3-)-glycoprotein beta-1,2-N-acetylglucosaminyltransferase)
- sli (slit)
- sle (slender lobes)
- Synj (Synaptojanin)
- CkIIbeta (Casein kinase II beta subunit)
- PRL-1 (PRL-1 phosphatase)
- Lar (Leukocyte-antigen-related-like)
- Ptpmeg (Protein tyrosine phosphatase Meg)
- CG13377 (uncharacterized protein)
- mbm
- Orc3 (Origin recognition complex subunit 3)
- ecd (ecdysoneless)
- CG32572 (uncharacterized protein)
- PsGEF (Protostome-specific GEF)
- SMC1 (Structural maintenance of chromosomes 1)
- mbmC
- Sema5c (Semaphorin 5c)
- Atg1 (Autophagy-related 1)
- Ube3a (Ubiquitin protein ligase E3A)
- wkp
- Dhc64C (Dynein heavy chain 64C)
- 14-3-3zeta (14-3-3zeta)
- ab (abrupt)
- Src64B (Src oncogene at 64B)
- Mtl (Mig-2-like)
- ap (apterous)
- Ephrin (ephrin)
- twf (twinfilin)
- sick (sickie)
- Klc (Kinesin light chain)
- Pgam5 (Phosphoglycerate mutase 5)
- EcR (Ecdysone receptor)
- Git (G protein-coupled receptor kinase interacting ArfGAP)
- Rpn8 (Regulatory particle non-ATPase 8)
- fdl (fused lobes)
- Hrb27C (Heterogeneous nuclear ribonucleoprotein at 27C)
- cib (ciboulot)
- Eph (Eph receptor tyrosine kinase)
- Nab2 (Nuclear polyadenosine RNA-binding 2)
- Spt5 (Spt5)
- 29B70
- babo (baboon)
- Wnt5 (Wnt oncogene analog 5)
- Ten-a (Tenascin accessory)
- Eip75B (Ecdysone-induced protein 75B)
- Prosap (prosap)
- drl (derailed)
- Mcm3 (Minichromosome maintenance 3)
- robo3 (roundabout 3)
- Hr51 (Hormone receptor 51)
- Remo (Remoulade)
- N (Notch)
- Lis-1 (Lissencephaly-1)
- usp (ultraspiracle)
- toy (twin of eyeless)
- ssh (slingshot)
- Top2 (Topoisomerase 2)
- Cdc42 (Cell division cycle 42)
- hrn
- sgl (sugarless)
- futsch (futsch)
- MCPH1 (Microcephalin)
- spt4 (spt4)
- FoxP (Forkhead box P)
- trio (trio)
- Rac1 (Rac1)
- aux (auxilin)
- cxb (calyx bulging)
- rut (rutabaga)
- robl (roadblock)
- lola (longitudinals lacking)
- fmb
- stan (starry night)
- chic (chickadee)
- Vap33 (VAMP-associated protein 33kDa)
- neur (neuralized)
- Nos (Nitric oxide synthase)
- per (period)
- kali
- plum (plum)
- Nipped-B (Nipped-B)
- inc (insomniac)
- ena (enabled)
- tap (target of Poxn)
- fuss (fussel)
- mbr
- bif (bifocal)
- kis (kismet)
- Act5C (Actin 5C)
- Cdk5alpha (Cdk5 activator-like protein)
- Ptp10D (Protein tyrosine phosphatase 10D)
- Rpn6 (Regulatory particle non-ATPase 6)
- mbd
- hbn (homeobrain)
- cas (castor)
- Nrg (Neuroglian)
- tsr (twinstar)
- retn (retained)
- CG3638 (uncharacterized protein)
- Ptp69D (Protein tyrosine phosphatase 69D)
- Fas2 (Fasciclin 2)
- bwa (brain washing)
- Graf (GTPase regulator associated with FAK)
- 26D19
- Tao (Tao)
- mys (myospheroid)
- chico (chico)
- mud
- tll (tailless)
- amz
- amn (amnesiac)
- rg (rugose)
- dati (datilografo)
- Cyfip (Cytoplasmic FMR1 interacting protein)
- dsh (dishevelled)
- fne (found in neurons)
- bun (bunched)

Phenotype: mushroom body
Bilaterally paired neuropil structure situated postero-dorsally in the protocerebrum that functions in olfactory associative learning and memory. The mushroom body is divided into: the calyx, which is closest to the cortex and receives sensory interneuron afferents; the pedunculus, which is a thick axon bundle extending from the calyx to the base of the lobes; and the mushroom body lobe system, which consists of a vertical branch and a medial branch, which have different structures at different life stages (Lee et al., 1999; Ito et al., 2014).
Identifier: FBbt:00005801
Synonyms: corpora pedunculata; MB
Parent terms: is a anterior ectoderm derivative; is a synaptic neuropil block; part of protocerebrum
Child terms with annotated genes: adult mushroom body (126); embryonic/larval mushroom body (28); mushroom body neuropil subdivision (99)
